HAIR COLOR
Homo sapiens, Enrichr library GWAS Catalog 2025

Set type: genes mapped to variants associated with a trait
Resource: https://www.ebi.ac.uk/gwas

Genes (51):
- TYRP1 (tyrosinase related protein 1)
- SLC45A2 (solute carrier family 45 member 2)
- TRAPPC2L (trafficking protein particle complex subunit 2L)
- ZC3H18 (zinc finger CCCH-type containing 18)
- PLXDC2 (plexin domain containing 2)
- CTU2 (cytosolic thiouridylase subunit 2)
- BCAS1 (brain enriched myelin associated protein 1)
- PIEZO1 (piezo type mechanosensitive ion channel component 1 (Er blood group))
- DCT (dopachrome tautomerase)
- CDT1 (chromatin licensing and DNA replication factor 1)
- SP6 (Sp6 transcription factor)
- DMAC1 (distal membrane arm assembly component 1)
- KITLG (KIT ligand)
- DSTYK (dual serine/threonine and tyrosine protein kinase)
- SLC24A4 (solute carrier family 24 member 4)
- EPHA4 (EPH receptor A4)
- PPM1A (protein phosphatase, Mg2+/Mn2+ dependent 1A)
- ZBTB38 (zinc finger and BTB domain containing 38)
- PABPN1L (PABPN1 like, cytoplasmic)
- SLC24A5 (solute carrier family 24 member 5)
- SNAI3 (snail family transcriptional repressor 3)
- TPRG1 (tumor protein p63 regulated 1)
- CYBA (cytochrome b-245 alpha chain)
- CBFA2T3 (CBFA2/RUNX1 partner transcriptional co-repressor 3)
- ASIP (agouti signaling protein)
- IRF4 (interferon regulatory factor 4)
- PTCHD1 (patched domain containing 1)
- RALY (RALY heterogeneous nuclear ribonucleoprotein)
- GALNS (galactosamine (N-acetyl)-6-sulfatase)
- HERC2 (HECT and RLD domain containing E3 ubiquitin protein ligase 2)
- LHX2 (LIM homeobox 2)
- SLC45A1 (solute carrier family 45 member 1)
- DDX53 (DEAD-box helicase 53)
- TYR (tyrosinase)
- MVD (mevalonate diphosphate decarboxylase)
- ZFPM1 (zinc finger protein, FOG family member 1)
- TPCN2 (two pore segment channel 2)
- EZR (ezrin)
- SETBP1 (SET binding protein 1)
- IL17C (interleukin 17C)
- OCA2 (OCA2 melanosomal transmembrane protein)
- EDNRB (endothelin receptor type B)
- BNC2 (basonuclin zinc finger protein 2)
- GAB2 (GRB2 associated binding protein 2)
- SP2 (Sp2 transcription factor)
- APRT (adenine phosphoribosyltransferase)
- MC1R (melanocortin 1 receptor)
- RNF166 (ring finger protein 166)
- GRM5 (glutamate metabotropic receptor 5)
- PPFIBP2 (PPFIB scaffold protein 2)
- ZNF469 (zinc finger protein 469)
